Set: Lung V2 (HLCA)-ann Level 4-Migratory DCs
Species: Homo sapiens
Database: Enrichr library Azimuth 2023
Set type: marker genes of a cell type
Resource: https://azimuth.hubmapconsortium.org/

Genes (9):
- CD83 (CD83 molecule)
- HLA-DQA1 (major histocompatibility complex, class II, DQ alpha 1)
- TYMP (thymidine phosphorylase)
- BIRC3 (baculoviral IAP repeat containing 3)
- HLA-DRB5 (major histocompatibility complex, class II, DR beta 5)
- TMEM176A (transmembrane protein 176A)
- CCL22 (C-C motif chemokine ligand 22)
- LSP1 (lymphocyte specific protein 1)
- SYNGR2 (synaptogyrin 2)
